Relations of Homo sapiens ADIRF in curated interaction databases, through Pathway Commons

ADIRF interacts with ACP2 (BioGRID) [PMID 35831314]; COX17 (BioGRID) [PMID 35831314]; GFER (BioGRID) [PMID 35831314]; GSK3B (IntAct/BioGRID) [PMID 21900206]; IL18 (IntAct/BioGRID) [PMID 32296183]; LYPLA2 (BioGRID) [PMID 35831314]; MIF (BioGRID) [PMID 35831314]; RPS6KA6 (IntAct/BioGRID) [PMID 21900206]; TOP3B (BioGRID) [PMID 35748872].